Hypocholesterolemia
Homo sapiens, Human Phenotype Ontology gene annotations

An decreased concentration of cholesterol in the blood.

Identifier: HP:0003146
Synonyms: Decreased circulating cholesterol level
Parent terms: is a Abnormal circulating cholesterol concentration

Genes with this phenotype in their diseases (20):
- ALG9 (ALG9 alpha-1,2-mannosyltransferase): ALG9-congenital disorder of glycosylation (OMIM:608776, 1/1)
- RAI1 (retinoic acid induced 1): Potocki-Lupski syndrome (OMIM:610883)
- UBE3B (ubiquitin protein ligase E3B): oculocerebrofacial syndrome, Kaufman type (OMIM:244450, 2/4)
- SAR1B (secretion associated Ras related GTPase 1B): chylomicron retention disease (OMIM:246700); Chylomicron retention disease (ORPHA:71, obligate)
- FLCN (folliculin): Potocki-Lupski syndrome (OMIM:610883)
- DHCR7 (7-dehydrocholesterol reductase): Smith-Lemli-Opitz syndrome (OMIM:270400, 3/5)
- SERAC1 (serine active site containing 1): MEGDEL syndrome (ORPHA:352328, occasional)
- ATAD3A (ATPase family AAA domain containing 3A): pontocerebellar hypoplasia, hypotonia, and respiratory insufficiency syndrome, neonatal lethal (OMIM:618810, 2/2)
- HSD3B7 (hydroxy-delta-5-steroid dehydrogenase, 3 beta- and steroid delta-isomerase 7): congenital bile acid synthesis defect 1 (OMIM:607765)
- FDFT1 (farnesyl-diphosphate farnesyltransferase 1): squalene synthase deficiency (OMIM:618156, 3/3)
- APOB (apolipoprotein B): familial hypobetalipoproteinemia 1 (OMIM:615558, 3/3)
- ABCA1 (ATP binding cassette subfamily A member 1): Tangier disease (ORPHA:31150, very frequent)
- PEX12 (peroxisomal biogenesis factor 12): peroxisome biogenesis disorder type 3B (OMIM:266510)
- ALG12 (ALG12 alpha-1,6-mannosyltransferase): ALG12-CDG (ORPHA:79324, occasional)
- PSAP (prosaposin): Gaucher disease due to saposin C deficiency (OMIM:610539, 1/2)
- TAFAZZIN (tafazzin, phospholipid-lysophospholipid transacylase): Barth syndrome (ORPHA:111, frequent)
- PNLIP (pancreatic lipase): pancreatic triacylglycerol lipase deficiency (OMIM:614338, 2/2)
- MTTP (microsomal triglyceride transfer protein): Abetalipoproteinemia (ORPHA:14, frequent)
- PMM2 (phosphomannomutase 2): PMM2-congenital disorder of glycosylation (OMIM:212065)
- MSMO1 (methylsterol monooxygenase 1): microcephaly-congenital cataract-psoriasiform dermatitis syndrome (OMIM:616834, 1/1)
